SPACA6 (Homo sapiens): relations recorded in curated interaction databases

SPACA6 interacts with AKT1 (BioGRID) [PMID 34941261]; BANP (IntAct/BioGRID) [PMID 25416956]; HNRNPL (BioGRID) [PMID 28611215].